Organism: Homo sapiens
Source: ChEA3 tissue library, osteoblast
Content: genes co-expressed with the factor in samples of this tissue

Co-expressed genes (300):
SDHAF3, VCF2, PSMA3, MORN2, MRPL32, POLR3GL, RWDD1, CETN3, DNAJC19, TPRKB, DYNLT2B, ENY2, SVBP, RIDA, POU2F3, COA6, NDUFB3, POLR2K, OR1I1, SS18L2, PAX6, SVIP, ATP5PF, ACYP1, KGD4,
YBEY, CHCHD1, RBIS, OTOP2, TEX101, PRAMEF33, MAGOH, OR4F17, RP11-380D15.2, LRAT, OR7E156P, GCNT1P5, TAAR4P, SMIM30, NOL7, RPL7P61, SMIM19, CMC4, ATP23, FAM24A, C9orf40, LGALS4, METTL5, DSCR4, B3GALT1,
CIRSR, SEM1, NDUFAF4, COX16, SERPINA2, BCAS2, IFTAP, SNRPE, IGLV2-23, KRTAP9-8, DEMA1, RP11-398J16.1, RP9, SF3B6, GTF2A2, ZCRB1, OR1D3P, MNS1, CH17-124M20.1, PET100, RP11-583F24.3, OR1E3, RP11-693I21.1, RPL19P18, ATP5MK,
OARD1, OR2T35, SDHD, MRPL13, COX6C, UGT2B27P, MND1, SLIRP, TMEM14A, PROP1, RPA2P2, NDUFA6, WNT10A, PDCD5, MRPL36, SIGLEC22P, PIN4, TUBB8P4, OR5BD1P, CDC26, CENPW, CTD-2651C21.3, LMOD3, NDUFS5, RP11-690D19.1,
SSX2, MAGOHB, HBA1, NDUFC2, MYT1, LSM5, PRAP1, NDUFS4, PKP4P1, NSA2, MRPS14, MRPS18C, RPS24, LYSMD2, RPS23P1, AMMECR1LP1, TEX47, TMSB15B, CENPS, FKBP3, GKAP1, EAF2, HSPE1, COX17, AC010412.1,
AC022405.1, SNX18P14, OR5M13P, GSG1L2, PRSS29P, TOPAZ1, RPL7, SLC22A10, HHATL, TMEM242, BOLA3, HMGB1P17, IGKV1D-17, RP11-169D4.3, KIAA1210, RP11-759A9.2, KRTAP10-2, OR7E145P, TIMM9, CTD-2062F14.2, SUMO1, CWC15, KRTAP4-4, C19orf81, CTD-2396E7.7,
LL22NC03-88E1.17, LMX1A, RP3-344J20.3, DCTN6, RP11-521C20.1, POTEM, UQCRB, IGLV6-57, RP11-54C4.2, GCSHP5, MED30, OR7A15P, RAB28P1, GNGT2, INSM2, DBIL5P, CETN1, RPL23, ADAM2, COMMD6, UBE2WP1, NPM1P30, ZCCHC9, ATP5MJ, MTCYBP29,
TMSB15A, RP11-98P2.1, TZMP1, RP5-1128N12.2, RP11-217O12.1, ZNF648, RP11-613M5.2, TEX13D, ARL3, AAMDC, REM2, BCL9P1, BORCS7-ASMT, DBI, UGT1A10, HMX2, GU182352.1, AC009541.1, CYP4F44P, RP11-515C16.1, UGT2B28, RP11-427E4.1, OR4A5, OR6C64P, RP1-101K10.4,
RP11-134L4.2, RP11-404F10.5, GOLGA5P1, RP11-630H24.3, SOX14, FAM30B, BCRP6, DUXAP3, KRT18P43, RP11-507F16.1, TRAPPC2P7, AC138623.1, CTB-49A3.1, FLT1P1, MED13P1, MTND1P17, OR4A21P, RHAG, RP11-12N13.2, RP11-368M16.8, RP11-424I3.1, RPL12P5, TRBV7-7, AC009892.2, AC079907.1,
AF228730.5, DHFRP2, HMGN2P22, LOC401913, RBMY1F, RP11-104D21.2, RP11-10F11.3, RP11-191L9.5, RP11-393B14.2, RP11-399L7.3, RP11-463J7.3, RP11-488I4.2, RP11-812E19.13, RPSAP65, ELOCP12, ELOCP6, VN1R65P, GUCA2B, TMPRSS11E, RP11-229C3.4, PRR23C, MARK2P5, FEM1AP3, RP11-33I11.3, RP11-107P7.6,
GCSH, RP11-158I3.1, FRG2IP, OR4C7P, RP11-3K16.1, RP11-639F1.2, DEFB105A, OSBPL9P4, CICP11, NDUFAF8, LARP7, AK6, TRAJ42, EEF1E1, MTCO3P20, MTCO2P31, ITGAE, SERF1B, DOCK8-AS1, RP11-603J24.7, ZNF965P, TARM1, RPL31, RP11-496B10.1, OR51A8P,
DEFB118, CT55, KRT126P, AC006326.3, TRAJ16, RBMY1J, RP11-263C16.2, CRYBA1, CFAP141, RP11-432M8.9, SLC2A4, RP11-38C17.1, RP11-44M6.3, MTATP6P9, RP11-716D19.1, RP11-662I13.1, CTB-25J19.1, IL23R, LHX3, MLIP, RP11-549A6.1, BLOC1S1, CLEC2A, LYZL2, ATP5F1E

Transcription factor: HMGN3 (high mobility group nucleosomal binding domain 3)
